Organism: Macaca mulatta
Source: Gene Ontology annotations
Aspect: cellular component
Evidence codes: IEA electronic annotation

Genes annotated directly (2):
- ISCA1 (iron-sulfur cluster assembly 1): part of, IEA
- ISCA2 (iron-sulfur cluster assembly 2): part of, IEA

GO term: mitochondrial [4Fe-4S] assembly complex
A protein complex capable of condensing two 2Fe-2S clusters into one 4Fe-4S center in mitochondria. In S. cerevisiae, it consists of Isa1 and Isa2. In humans it consists of ISCA1 and ISCA2. Additional proteins may be present.
Identifier: GO:0120510
Synonyms: ISA complex
Parent terms: is a mitochondrial protein-containing complex; is a iron-sulfur cluster assembly complex
